chromatin remodeling
Homo sapiens, Harmonizome dataset GO Biological Process Annotations 2023

Dynamic structural changes to eukaryotic chromatin occurring throughout the cell division cycle. These changes range from the local changes necessary for transcriptional regulation to global changes necessary for chromosome segregation. (Gene Ontology, GO_0006338)

Link: http://amigo.geneontology.org/amigo/term/GO_0006338
Set type: biological process
Association: gene-biological process associations from curated gene annotations
Measurement: association by literature curation

Genes (229):
ACTB, ACTL6A, ACTL6B, ACTR5, ACTR8, APLF, ARID1A, ARID1B, ARID2, ASF1A, ATRX, BABAM1, BAZ1A, BAZ1B, BAZ2A, BAZ2B, BCL7A, BCL7B, BCL7C, BCOR, BICRA, BICRAL, BMI1, BPTF, BRD7,
BRD9, BRDT, BRPF1, C6orf89, CBX3, CDK9, CECR2, CFDP1, CGGBP1, CHD1, CHD1L, CHD2, CHD3, CHD4, CHD6, CHD7, CHD8, CHEK1, CHRAC1, CHTOP, COPRS, CTCF, DAXX, DDX21, DDX23,
DEK, DEPDC1B, DPF1, DPF2, DPF3, DR1, DTX3L, ERCC6, ESR1, EZH1, EZHIP, FOXA1, FOXP3, GATAD1, GATAD2A, GATAD2B, GET1, GLMN, GPX1, H1-8, H1-9P, H3C1, HCFC1, HCFC2, HDAC1,
HDAC2, HDAC4, HDAC5, HDAC6, HDGF, HDGFL1, HDGFL2, HDGFL3, HIRA, HNRNPC, HP1BP3, HPF1, IFI16, INO80, INO80B, INO80C, INO80D, INO80E, IWS1, JARID2, KAT2A, KAT2B, KAT5, KDM1A, KDM2B,
KDM4A, KDM4B, KDM4C, KDM4D, KDM4E, KDM5A, KDM5B, KDM5C, KDM5D, KDM6A, KDM6B, LIN54, LOC100129053, LOXL2, MACROH2A1, MBD2, MBD3, MCM3AP, MCRS1, MECOM, MIER1, MORC2, MTA1, MTA2, MTA3,
MTF2, MTHFR, MYBBP1A, MYC, MYSM1, NFAT5, NFRKB, NPM1, NPM2, NPM3, NUDT5, PADI2, PADI4, PAK1, PARP2, PAXIP1, PBRM1, PCGF1, PCGF2, PCGF6, PCID2, PER1, PER2, PHB1, PHC1,
PHF1, PHF10, PIH1D1, POLE3, PRDM16, PRIMPOL, PSIP1, PWWP2A, PWWP2B, RB1, RBBP4, RBBP7, REST, RING1, RNF168, RNF2, RNF8, RSF1, RUVBL1, RUVBL2, RYBP, SART3, SATB1, SATB2, SETD2,
SETD4, SETD7, SETDB1, SETDB2, SF3B1, SFPQ, SIRT2, SIRT7, SKP1, SLFN11, SMARCA1, SMARCA2, SMARCA4, SMARCA5, SMARCAD1, SMARCB1, SMARCC1, SMARCC2, SMARCD1, SMARCD2, SMARCD3, SMARCE1, SNAI1, SOX9, SRPK2,
SS18, SUDS3, SUPT6H, SUV39H2, TADA2A, TADA2B, TAF6L, TDG, TET1, TFAP2C, TFPT, TNP1, TOP1, TRIP12, TTI1, UBR5, UCHL5, USP15, USP3, WAC, YEATS2, YEATS4, YY1, ZBTB1, ZBTB7A,
ZNF274, ZNF335, ZNF827, ZNHIT1
